Gene list: brca1
Organism: Homo sapiens
Source: Harmonizome dataset GeneRIF Biological Term Annotations
Set type: biological term
Association: gene-biological term associations from literature-supported statements describing functions of genes
Measurement: association by literature curation
breast cancer 1, early onset. This gene encodes a nuclear phosphoprotein that plays a role in maintaining genomic stability, and it also acts as a tumor suppressor. The encoded protein combines with other tumor suppressors, DNA damage sensors, and signal transducers to form a large multi-subunit protein complex known as the BRCA1-associated genome surveillance complex (BASC). This gene product associates with RNA polymerase II, and through the C-terminal domain, also interacts with histone deacetylase complexes. This protein thus plays a role in transcription, DNA repair of double-stranded breaks, and recombination. Mutations in this gene are responsible for approximately 40% of inherited breast cancers and more than 80% of inherited breast and ovarian cancers. Alternative splicing plays a role in modulating the subcellular localization and physiological function of this gene. Many alternatively spliced transcript variants, some of which are disease-associated mutations, have been described for this gene, but the full-length natures of only some of these variants has been described. A related pseudogene, which is also located on chromosome 17, has been identified. [provided by RefSeq, May 2009] (NCBI Entrez Gene Database, 672)

Genes (255):
ABCB1, ABL1, ABRAXAS1, ACACA, AHR, AKT1, ALDH1A1, AR, AREG, ARNT, ASPM, ATM, ATR, ATRIP, AURKA, BABAM1, BACH1, BARD1, BCL2, BRAP, BRAT1, BRCA1, BRCA2, BRCC3, BRD7,
BRIP1, CA9, CASP10, CASP8, CAV1, CCAR2, CCND1, CCNE1, CCNT1, CD82, CDC25A, CDC27, CDH1, CDH3, CDK1, CDK2, CDKN1A, CDKN1B, CDKN2A, CHD8, CHEK1, CHEK2, CLSPN, CREBBP, CSTF1,
CTBP1, CTBP2, CTSL, CXCL10, CXCR4, CYP17A1, CYP19A1, CYP1A1, CYP1A2, CYP1B1, DAZAP1, DDB2, DDIT3, DHX9, DLX4, DTX3L, E2F3, E2F4, E2F6, ECT2, EGFR, EGLN1, EGLN3, EGR1, EIF3E,
ELAVL1, EP300, EP400, EPHB2, ERBB2, ERBB4, ERCC1, ERCC4, ERCC5, ERCC6, ESR1, ETS1, EZH2, FANCD2, FASN, FBXO44, FBXW7, FGFR2, FHIT, FLNA, FOXA1, FOXC1, FST, GADD45A, GATA3,
GPRC5A, GSTM1, GSTP1, GSTT1, GTF2I, H2AX, HERC2, HIF1A, HMGA2, HMMR, HNRNPA1, HNRNPA2B1, HOXA5, HOXA9, HRAS, HSD17B2, HSP90AA1, HSPA5, HTRA1, HUWE1, ID4, IFNG, IGF1, IGF1R, IGF2,
IRF7, IRS1, ITGB3, JUNB, KAT5, KL, KRAS, KRT18, LMO4, MAP3K1, MAPK1, MAPK3, MBD2, MCPH1, MDC1, MDM2, MEN1, MGMT, MIR146A, MIR146B, MIR182, MIR342, MIR638, MKI67, MLH1,
MRE11, MSH2, MTA1, MTHFR, MYB, MYC, MYOD1, NBN, NBR1, NCOA3, NELFB, NF1, NFE2L2, NFYA, NINL, NME1, NMI, NOLC1, NPRL2, NR3C1, NRG1, NSD2, NUCLEOLIN, NUMB, OLA1,
PALB2, PARP1, PARP9, PAXIP1, PGR, PHB1, PHB1P3, PIK3CA, PLK1, PMS2, POU2F1, PPP2R2B, PTEN, PTGER2, PTGER4, PTK2, RAD21, RAD50, RAD51, RAD51C, RARB, RASSF1, RB1, RBBP8, RELA,
RFC1, RNF168, RNF4, RNF8, RPA2, RPS6, RPSA, RRM1, RRM2, SET, SLX4, SMAD3, SMARCA4, SMC1A, SNAI2, SP1, SPP1, SSBP1, STAT1, TERT, TGFB1, TLK1, TNFRSF10A, TNFSF10, TOP1,
TOP2A, TOPBP1, TOX3, TP53, TP53BP1, TP63, TP73, TRAF2, TSG101, TUBB3, TUBG1, UBE2I, UBXN1, UHRF1, UIMC1, VAV1, VEGFA, VEGFD, VHL, VIM, XIST, XPC, XPO1, XRCC1, XRCC5,
YARS1, YY1, ZAP70, ZNF350, ZNF365
